Set: regulation of dendritic cell chemotaxis
Species: Homo sapiens
Database: Harmonizome dataset GO Biological Process Annotations 2023
Description: Any process that modulates the frequency, rate or extent of dendritic cell chemotaxis. (Gene Ontology, GO_2000508)
Link: http://amigo.geneontology.org/amigo/term/GO_2000508
Set type: biological process
Association: gene-biological process associations from curated gene annotations
Measurement: association by literature curation

Genes (8):
- C1QBP (complement C1q binding protein)
- CALR (calreticulin)
- CCR6 (C-C motif chemokine receptor 6)
- CCR7 (C-C motif chemokine receptor 7)
- GAS6 (growth arrest specific 6)
- IL12A (interleukin 12A)
- LGALS9 (galectin 9)
- SLAMF8 (SLAM family member 8)
